Gene list: PMC10618387__F3
Species: Homo sapiens
Database: Harmonizome dataset PFOCR Pathway Figure Associations 2024
Description: Apoptosis is mediated by intrinsic and extrinsic pathways (Pathway Figure Optical Character Recognition, )
Study: PMC10618387
Link: https://pfocr.wikipathways.org/figures/PMC10618387__F3.html
Set type: pathway
Association: protein-pathway associations extracted from figures in published literature
Measurement: association by literature curation

Genes (7):
BAD, FADD, GSDMD, CYLD, BID, FAS, TRADD
